# CHEMBL239434

Organism: Homo sapiens
Source: DSigDB
Evidence: Therapeutic Target Database

Inhibitor (5):
HTR6 HTR2B HTR1D HTR7 HTR1B
